Disease: Nervous System Neoplasms
Species: Homo sapiens
Database: DisGeNET, all sources
UMLS: C0027766
Class: Neoplastic Process

Score 0.1 to 0.3 (17):
TP53, CDKN2A, ALK, LMO1, MDM2, MYCN, NAB2, STAT6, TOP2A, PHOX2B, APC2, CHEK2, SETD2, HACE1, NSD1, L2HGDH, LIN28B

Score below 0.1, mostly text-mined (51):
NF2 NTRK1 PTN RB1 ASCL1 ATF1 BCHE BRAF CDKN2B EGF EPO ERBB2 EWSR1 IDH1 IGFBP2 KIT CD46 MDK MGMT MSI1 MUTYH MYC NEU1 NF1 NGF
NGFR POMC PRL PTEN RAB3A REST CCL2 SOX10 NR2E1 TPM3 TXN VEGFA VHL YEATS4 LZTR1 ENC1 LATS1 NEURL1 MVP NXF1 GLIPR1 PART1 LNX1 NAV3 MIAT
LOC110806263
